very-long-chain (3R)-3-hydroxyacyl-CoA dehydratase activity
Caenorhabditis elegans, Gene Ontology annotations

Catalysis of the reaction: a very-long-chain (3R)-3-hydroxyacyl-CoA = H2O + a very-long-chain (2E)-enoyl-CoA. This reaction is the third (dehydration) step of the four-step fatty acid elongation cycle in the endoplasmic reticulum that extends fatty acids of C-16 or longer with an additional 2-C unit.

Identifier: GO:0102158
Synonyms: very-long-chain 3-hydroxyacyl-CoA dehydratase activity
Parent terms: is a (2E)-enoyl-CoA hydratase activity
Aspect: molecular function
Evidence codes: IEA electronic annotation; ISS sequence or structural similarity

Genes annotated directly (2):
- hpo-8 (Very-long-chain (3R)-3-hydroxyacyl-CoA dehydratase hpo-8): enables, IEA; ISS
- R10E4.9 (Very-long-chain (3R)-3-hydroxyacyl-CoA dehydratase): enables, IEA
